Phenotype: normal protein localization to nucleus during cellular response to calcium ion
Species: Schizosaccharomyces pombe
Database: PomBase single-locus phenotype annotations
Description: A cell phenotype observed in the vegetative growth phase of the life cycle in which the localization of a protein to the nucleus is normal (i.e. indistinguishable from wild type) during a cellular response to calcium ions.
Identifier: FYPO:0005890
Synonyms: normal protein localisation to nucleus during cellular response to calcium ion; normal protein localization to nucleus during cellular response to calcium; normal protein localization to nucleus during cellular response to calcium ion during vegetative growth
Parent terms: is a normal protein localization to nucleus during vegetative growth

Genes whose perturbation gives this phenotype (3):
- cgs1 (cAMP-dependent protein kinase regulatory subunit Cgs1): cgs1delta (deletion, microscopy) PMID:38598031
- pka1 (cAMP-dependent protein kinase catalytic subunit Pka1): pka1delta (deletion, microscopy) PMID:27756188
- pps1 (CDP-diacylglycerol-serine O-phosphatidyltransferase Pps1): pps1delta (deletion, microscopy) PMID:38598031
